Subparafascicular nucleus
Mus musculus, Enrichr library Allen Brain Atlas

Set type: genes expressed above or below the brain average in a brain structure
Resource: http://www.brain-map.org/

Up-regulated or higher (301):
Abca1, Abhd12b, Ache, Adamts15, Adamts19, Adarb1, Adcyap1, Adgrf5, Adgrv1, Agfg1, AIM1, Alk, Amn, Amotl1, Ankrd34c, Apbb1ip, Apln, Aqp2, Arhgap29, Atad5, Atpaf1, Atxn1, Avil, Axin2, Barx1,
Bicdl2, Bpifb3, Btbd16, C21ORF91, C2ORF61, C2ORF88, C4ORF51, C9ORF152, Cachd1, Cacnb2, Calb2, Camsap1, Carmil3, Cavin4, Cbln2, Cbln4, Cdc37, Cdk1, Cdkn2a, Cenpp, Ces5a, Chrna4, Chrnb2, Chrnb3, Clcf1,
Cldnd2, Clec14a, CLEC18B, Clmn, Clptm1l, Cnga2, Cnksr3, Col15a1, Cpne4, Csrp1, Ctps1, Ctrc, Ddc, Depdc1b, Cit, Dipk1c, Dnajc13, Dnajc3, Dpep2, Dusp12, Dytn, Efl1, Efna4, Ehf, Emx1,
Entrep1, Epha1, Eps8l1, Ero1b, F2r, Fam161a, Fam76b, Fbxl12, Fgf16, Fpr2, Frmpd2, Gabra4, Gadd45b, Galk2, Gata3, Gc, Rgs16, Gdf11, Gdpd2, Gdpd5, Gfra4, Ggps1, Ghdc, Gjc1, Gjd4,
Gk, Glce, Glra3, Gpc3, Gpha2, Gpr12, Gpr4, Grid2ip, Gtf2h4, Gtsf1l, Gucy2c, Gys2, Hgsnat, Hmx3, Hoxb8, Hydin, Ift57, Il12a, Il5, Il9r, Ildr1, Ints4, Iqck, Iqgap1, Irag1,
Irf2, Itgae, Kcnc2, KIAA1804, Kirrel1, Klhl25, Krt16, Krt31, Lca5l, Lcn8, Lcp2, Lef1, Lhfpl2, Lin28a, Lrrtm1, Lrtm2, Lsm11, Lss, Lypd6, Lypd6b, Mef2a, Mepe, Mex3c, Mex3d, Mical2,
Mlycd, Mov10, Mpv17l2, Mrgprf, Mynn, Ncapg, Nck1, Nek11, Nell1, Nenf, Nkd1, Ntng1, Nup210l, Oaz3, Odad4, Olig1, Opn1sw, Opn3, Oprd1, Or4k2, Or51b6, Or52i2, Pbx3, Pdcd1, Pdp1,
Pitx2, Pla2g1b, Plb1, Plcb4, Plcxd2, Plec, Plekhb1, Plekhg1, Plxnb3, Pms1, Pom121l2, Pou4f3, Ppie, Ppp2r5d, Ppp3r2, Prdm6, Prkcd, Prmt2, Prmt7, Pstpip1, Ptpn3, Ptpn4, Rab37, Rab38, Rab3c,
Ramp3, Rbms3, Recql4, Rgr, Rgs8, Rhcg, Rims3, Ripply2, Rnase12, Rnf213, Rpgr, Rpl24, Rpp25, Rrad, Sash1, Scg2, Secisbp2l, Sema5a, Serpinc1, Sh3d19, Shd, Shisa2, Shisal1, Slc10a2, Slc17a6,
Slc18a2, Slc22a16, Slc22a2, Slc25a37, Slc25a38, Slc29a1, Slc35h1, Slc45a1, Slc6a16, Slc6a3, SLCO1B3, Slitrk6, Snx29, Socs6, Spats1, Spats2l, Spns3, Spock3, Sptlc2, Srgap1, Srpk3, Stag3, Stx2, Stxbp6, Surf6,
Sycp1, Syt9, Sytl3, Tanc1, Tbc1d22a, Tcf7l1, Tcf7l2, Tecta, Teddm1a, Tfcp2l1, Th, Thoc1, Tiprl, Tmem132c, Tmem170, Tmem82, Tnfaip8l1, Tnnt1, Tprg1l, Trpa1, Tsga13, Tspo2, Txk, Tyrp1, Ube2i,
Ugt1a1, Vac14, Vangl1, Vash2, Vav3, Vgll1, Blm, Vwce, Vwde, Wfdc1, Wipi1, Wnt9a, Xylt2, Ybey, Ydjc, Ywhaq, Zdhhc22, Zfhx3, Zfp287, Zfp639, Zfp804a, ZNF416, ZNF665, ZNF778, Zscan21,
Zyg11a

Down-regulated or lower (300):
Hpgds, Kel, Noxo1, Mageb5, Tm2d2, Cetn3, Fcho2, C20ORF173, Kdm5c, Cdca2, Gpr135, Cyb5rl, Svil, Krt20, Btg1, Chmp2b, OR1S1, Myh9, Gdf9, Klhl8, Pts, Il2ra, Ebf2, Socs3, C2ORF50,
C9ORF9, Akr1d1, Sh3pxd2a, Katnal2, Rps6ka2, Prdm16, Bet1, C2ORF81, Ybx1, Fst, Mocos, Adra2c, Robo4, Efhc1, Pigf, Ccdc83, Pgr, Sdf2l1, Foxf1, Ibsp, Rhbdf2, Lep, KIAA0101, Cxcr2, Pcdhgb7,
Prdx6, Slc30a10, Nek6, Tigd4, Or56a4, Polq, Tmem237, Rpgrip1l, Odad1, Klhdc8b, Fosl1, Utrn, Crbn, Mrpl24, Rsbn1l, Rabl3, Cd84, Miox, Qtrt1, Abcg2, Ppargc1b, Hebp2, C12ORF56, Cep192, Ifne,
Alppl2, Pspn, Gemin5, Fgf6, Elf3, Fscn3, Mcoln3, Ephx1, Btg3, Hoxb13, Glod5, Trem1, Fsip1, Ptgr1, Rsad2, Cd300lf, Zfp82, Vdr, Dapp1, Rc3h1, Vgll2, Slc24a4, Hsd17b14, Ugt3a1, Nras,
Laptm4b, Krt71, Rad1, ZNF623, Zbtb7c, Ly86, Dlec1, Igsf6, S1pr4, Rnps1, C11ORF91, Epyc, C1qtnf3, Thumpd2, Hhat, Folr2, Prlhr, Slc44a5, Bola1, Anxa2, Leo1, Cd19, Cfap57, Tnip3, Nfil3,
Greb1l, Tmem37, Sim1, Cdc73, Tmem74, Kcna10, Taok2, C10ORF71, Krt73, Prss22, Spef2, ZNF799, Psmb6, Patl2, Tmem121, Smoc2, Pcdhgb6, Gucy2d, Aste1, Col23a1, ZNF408, Shh, Atf1, Sfrp1, Pcdha7,
Xdh, Sync, Bpifa3, Lrrc58, Ccn4, Boc, Ppp1ca, Ankrd60, Nagk, Trmt6, Zfp711, Mmp25, Mmp11, TAS2R7, Grpel2, Fastkd5, B3galt1, Galnt7, Hunk, Epo, Trpv2, Psen2, Mpeg1, Nup153, B2m,
Dnase1l1, Cdkl4, Ssbp3, Ckap2l, Daxx, Hpcal1, Pde1c, Gabpb2, Rgs18, Slc67a2, Gpam, Rb1cc1, Lgals3, Liph, Tpsg1, Dennd2c, Aldh16a1, Upk1b, Mrgprg, Tcof1, Peli2, Chst10, Meig1, Dnaja4, Rcor2,
Layn, C4ORF17, Dnttip2, Krt1, Klk14, Rnf41, Tfap2b, C12ORF71, Cdkal1, Guca1a, Onecut2, Susd3, Gpr6, Cox17, Or1d2, Tmtc1, Mapkapk3, HIST1H2BI, Pygm, Dennd4c, Phf7, Hsf2, Ccdc80, Pgm2, Sall3,
Blzf1, Btk, Cel, ADH1C, Galnt4, C1ORF115, Dip2c, Celsr1, Trim24, Nek8, Cd53, Cd79b, Or13g1, Surf4, TRIM6-TRIM34, Msl1, Vegfd, Hoxd13, Pak6, Atl2, Spmip8, Cxcl2, Mybpc1, Atf6, Pip,
Slc25a29, Slc35a4, Irf1, Ss18, Kdm6a, Mei1, Gpx1, Slc7a1, Dpp3, Top2b, Oxa1l, Sp110, Cox6a1, Tbx15, Aox1, Lrrc46, Sema3a, Bmp3, Calr3, Pth, Hyls1, Abhd2, Psmd12, Tbc1d8b, Ltbp2,
Gca, Pcsk5, C20ORF96, Map3k8, Baz1a, Xtbd1, Cyp2e1, Cib1, Cyp24a1, Tex22, Prss38, Rpap1, Ifi204, Mgat2, Prkx, Rgsl1, Tnxb, Cfi, Pou2f3, Smo, Ccdc73, C1ORF228, Itpr3, Slc35d1, Mcm9
